Pediatric Adrenocortical Carcinoma
Rattus norvegicus, Rat Genome Database disease ontology annotations

Identifier: DOID:9004997
Parent terms: is a adrenocortical carcinoma
Evidence codes: ISO sequence orthology

Genes annotated directly (1):
- Tp53 (tumor protein p53): ISO from ClinVar PMID:11051239
